GOBP_ADIPOSE_TISSUE_DEVELOPMENT
Homo sapiens, MSigDB 2026.2.Hs, GO biological process

adipose tissue development

Exact source: GO:0060612

Members (50):
- FTO (FTO alpha-ketoglutarate dependent dioxygenase)
- XBP1 (X-box binding protein 1)
- DDB1 (damage specific DNA binding protein 1)
- RASAL2 (RAS protein activator like 2)
- SOX8 (SRY-box transcription factor 8)
- MIR138-1 (microRNA 138-1)
- GUCA2B (guanylate cyclase activator 2B)
- PAXIP1 (PAX interacting protein 1)
- CUL4B (cullin 4B)
- RBX1 (ring-box 1)
- POU4F2 (POU class 4 homeobox 2)
- SACK1A (scaffolding CK1 anchoring protein A)
- PGRMC2 (progesterone receptor membrane component 2)
- KLF7 (KLF transcription factor 7)
- ABHD15 (abhydrolase domain containing 15)
- PPARGC1A (PPARG coactivator 1 alpha)
- NCOA1 (nuclear receptor coactivator 1)
- NSRP1 (nuclear speckle splicing regulatory protein 1)
- PLAAT3 (phospholipase A and acyltransferase 3)
- SH3PXD2B (SH3 and PX domains 2B)
- RORC (RAR related orphan receptor C)
- HRAS (HRas proto-oncogene, GTPase)
- ARID5B (AT-rich interaction domain 5B)
- CASR (calcium sensing receptor)
- SPTLC2 (serine palmitoyltransferase long chain base subunit 2)
- TRPM4 (transient receptor potential cation channel subfamily M member 4)
- CCDC18 (coiled-coil domain containing 18)
- GHRL (ghrelin and obestatin prepropeptide)
- DGAT2 (diacylglycerol O-acyltransferase 2)
- PRKAA1 (protein kinase AMP-activated catalytic subunit alpha 1)
- ZNF516 (zinc finger protein 516)
- LPL (lipoprotein lipase)
- ACAT1 (acetyl-CoA acetyltransferase 1)
- WDTC1 (WD and tetratricopeptide repeats 1)
- HMGCS2 (3-hydroxy-3-methylglutaryl-CoA synthase 2)
- PPARG (peroxisome proliferator activated receptor gamma)
- OXCT1 (3-oxoacid CoA-transferase 1)
- NR1H4 (nuclear receptor subfamily 1 group H member 4)
- SORL1 (sortilin related receptor 1)
- DYRK1B (dual specificity tyrosine phosphorylation regulated kinase 1B)
- SPI1 (Spi-1 proto-oncogene)
- VPS13B (vacuolar protein sorting 13 homolog B)
- ACVR2B (activin A receptor type 2B)
- GPR82 (G protein-coupled receptor 82)
- INHBE (inhibin subunit beta E)
- NCOA2 (nuclear receptor coactivator 2)
- CUL4A (cullin 4A)
- LRP5 (LDL receptor related protein 5)
- PARP1 (poly(ADP-ribose) polymerase 1)
- SIRT1 (sirtuin 1)
